Organism: Homo sapiens
Source: miEAA, miRTarBase mature

microRNAs (9):
- hsa-miR-335-5p
- hsa-miR-125a-3p
- hsa-miR-589-3p
- hsa-miR-331-3p
- hsa-let-7b-5p
- hsa-miR-129-5p
- hsa-miR-18a-5p
- hsa-miR-877-5p
- hsa-miR-98-5p

microRNA set: IGF2BP2
